# hypertrophic cardiomyopathy 6

Organism: Homo sapiens
Source: Alliance of Genome Resources disease annotations
Evidence codes: IAGP association of genotype and phenotype

A familial hypertrophic cardiomyopathy that has material basis in heterozygous mutation in the gene encoding the gamma-2 regulatory subunit of AMP-activated protein kinase (PRKAG2).

Associated genes (1):
- PRKAG2 (protein kinase AMP-activated non-catalytic subunit gamma 2): implicated, IAGP

Identifier: DOID:0110312
Synonyms: CMH6; familial hypertrophic cardiomyopathy 6; PRKAG2-related cardiomyopathy
Parent terms: is a familial hypertrophic cardiomyopathy
